Fc epsilon receptor (FCERI) signaling
Homo sapiens, miEAA, miRPathDB Reactome mature

microRNAs (35):
- hsa-let-7a-5p
- hsa-miR-1178-3p
- hsa-miR-126-3p
- hsa-miR-1276
- hsa-miR-139-5p
- hsa-miR-143-3p
- hsa-miR-146a-5p
- hsa-miR-155-5p
- hsa-miR-15a-5p
- hsa-miR-200a-3p
- hsa-miR-200b-3p
- hsa-miR-200c-3p
- hsa-miR-214-3p
- hsa-miR-221-3p
- hsa-miR-23b-3p
- hsa-miR-324-5p
- hsa-miR-331-3p
- hsa-miR-346
- hsa-miR-425-3p
- hsa-miR-429
- hsa-miR-451a
- hsa-miR-4643
- hsa-miR-493-3p
- hsa-miR-5089-3p
- hsa-miR-550a-3p
- hsa-miR-584-5p
- hsa-miR-585-3p
- hsa-miR-651-3p
- hsa-miR-653-5p
- hsa-miR-668-3p
- hsa-miR-6716-5p
- hsa-miR-892b
- hsa-miR-9-3p
- hsa-miR-92a-3p
- hsa-miR-96-3p
